# MP:0004703 abnormal vertebral column morphology

Organism: Mus musculus
Source: Enrichr library MGI Mammalian Phenotype 2017
Set type: genes associated with a phenotype

Genes (36):
- Acp2 (acid phosphatase 2, lysosomal)
- Bmal1 (basic helix-loop-helix ARNT like 1)
- Bmper (BMP-binding endothelial regulator)
- Cacna1s (calcium channel, voltage-dependent, L type, alpha 1S subunit)
- Cacna2d2 (calcium channel, voltage-dependent, alpha 2/delta subunit 2)
- Ccn2 (cellular communication network factor 2)
- Chst11 (carbohydrate sulfotransferase 11)
- Col12a1 (collagen, type XII, alpha 1)
- Col1a1 (collagen, type I, alpha 1)
- Dmd (dystrophin, muscular dystrophy)
- Dnah11 (dynein, axonemal, heavy chain 11)
- Flnb (filamin, beta)
- Gdf11 (growth differentiation factor 11)
- Glrb (glycine receptor, beta subunit)
- Hes7 (hes family bHLH transcription factor 7)
- Hgs (HGF-regulated tyrosine kinase substrate)
- Hhat (hedgehog acyltransferase)
- Hoxb13 (homeobox B13)
- Hoxb8 (homeobox B8)
- Hspg2 (perlecan (heparan sulfate proteoglycan 2))
- Loxl3 (lysyl oxidase-like 3)
- Mbtd1 (mbt domain containing 1)
- Mllt3 (myeloid/lymphoid or mixed-lineage leukemia; translocated to, 3)
- Nkx3-2 (NK3 homeobox 2)
- Npr3 (natriuretic peptide receptor 3)
- Nsdhl (NAD(P) dependent steroid dehydrogenase-like)
- Pax1 (paired box 1)
- Pcsk5 (proprotein convertase subtilisin/kexin type 5)
- Pmm2 (phosphomannomutase 2)
- Pofut1 (protein O-fucosyltransferase 1)
- Ror2 (receptor tyrosine kinase-like orphan receptor 2)
- Sik3 (SIK family kinase 3)
- Tbx6 (T-box 6)
- Tent5a (terminal nucleotidyltransferase 5A)
- THUMPD3-AS1
- Traf4 (TNF receptor associated factor 4)
